Gene list: primary alcohol metabolic process (GO:0034308)
Species: Caenorhabditis elegans
Database: WormEnrichr library Coexpression Predicted GO Biological Process 2018
Set type: genes predicted for the term from their co-expression with genes already linked to it

Genes (153):
aat-5, acox-1.1, acox-3, acs-2, adss-1, aqp-1, asp-14, atf-4, B0310.1, bbs-1, C01C4.3, C16A3.6, C18B12.4, C25G4.2, C37C3.12, C37H5.13, C38C3.4, C55A6.7, cal-1, cal-2, calf-1, camt-1, cat-4, ccch-1, cdk-14,
cex-2, cka-2, clec-264, clec-61, clec-82, clp-4, cpz-2, ctl-1, ctl-2, cup-16, cyp-33C4, cyp-33C6, cyp-33C7, cyp-34A7, cyp-34A9, cyp-37B1, D2030.2, daf-22, decr-1.1, dhs-21, egl-44, ets-9, exc-5, F13D11.3, F21D12.3,
F25E2.3, F26A3.4, F36F2.1, F41C3.8, F43C11.7, F49E12.10, fat-3, fbxl-1, flp-11, flp-3, glc-1, glc-2, glna-2, glo-4, gpa-17, gpcp-1, gst-10, gst-4, gstk-2, hacl-1, hlh-11, ikb-1, inpp-1, jun-1, K07E3.4,
lfe-2, lgmn-1, lin-28, lite-1, mak-1, mak-2, maoc-1, mdl-1, mig-1, mlc-2, mpk-2, mrps-11, mul-1, natc-2, ncr-1, nhr-80, nlp-1, nlp-12, nlp-2, nlp-40, pat-10, pde-4, pmt-1, pnc-1, ppm-2,
prk-1, prx-13, pvf-1, pxl-1, R09F10.1, rab-19, ras-1, rpl-31, rpl-34, saeg-1, sek-6, sid-2, skr-3, slc-25A29, slc-36.5, sma-10, sma-4, sod-4, spp-1, srp-1, srp-6, sta-2, sulp-5, sulp-8, sup-9,
swt-1, tag-243, tat-2, tat-4, tli-1, tnc-2, tni-4, ttr-21, twk-5, twk-7, ubc-8, unc-14, unc-98, upb-1, vamp-8, vhp-1, W02B12.1, wdr-23, Y105C5A.24, Y43C5A.3, Y47G6A.5, Y4C6B.2, Y51A2D.13, Y59C2A.1, Y70G10A.3,
Y92H12A.2, ZK550.6, znf-593
